# TOL-101

Organism: Homo sapiens
Source: DGIdb

Targets (5):
- TRAC (T cell receptor alpha constant): inhibitor; ChEMBL
- TRAV29DV5 (T cell receptor alpha variable 29/delta variable 5): inhibitor; ChEMBL
- TRBV20OR9-2 (T cell receptor beta variable 20/OR9-2 (non-functional)): TTD
- TRBV7-9 (T cell receptor beta variable 7-9): inhibitor; ChEMBL
- TRGV3 (T cell receptor gamma variable 3): inhibitor; ChEMBL
